# MKX (mohawk homeobox)

Organism: Homo sapiens
Source: ChEA3, Enrichr query co-occurrence library
Content: the 300 genes that most often appear with the factor in gene lists submitted for enrichment analysis

Co-occurring genes (298):
IGFBP3 COL12A1 SERPINB8 CCN2 PXDN LPAR1 BHLHE40 EGR1 IGFBP5 DDR2 FOS CYP1B1 NPRL3 MLF2 SERTAD4 DCLK1 MME BDNF TINAGL1 AURKB PTGS2 SERPINE2 NCOA3 TGFB2 LOXL2
CCN1 CCND2 KLF4 FLRT2 PTP4A3 DLEC1 MOXD1 THBS1 CXCL10 SLIT2 PCDHB16 ADM STC2 EFEMP1 ADAMTS1 CADPS2 TNC LRIG1 CPA4 BMP4 VCAN ATF3 MAFB NIBAN1 SERPINE1
TGM2 ALDH1A3 TIMP3 WNT5A VSIG2 BTF3P11 SEMA3C CXCL12 LOX PLPPR3 ID3 HOOK2 SULF2 DDIT4 RGS2 GDF15 CYP26B1 PLXNA1 TGFBI PDGFC ZFHX4 OSER1 PRRX1 SFRP1 CCDC80
PTX3 PLPP3 FGFR1 ID2 COLEC12 MEIS2 NTRK2 DUSP6 MATN2 TXNIP SEMA3A SGK1 SLIT1 POSTN DUSP4 NT5E FBN2 EFNB2 EGR2 CDKN1A MAMDC2 SERPINF1 DHRS3 ZBTB16 NFIA
SOX9 CADM1 VGLL3 BMP2 LUM GJA1 MEF2C EFNA5 CDH2 SULF1 KCNMA1 PPP1R3C HHAT CXXC1 SMOC2 CEMIP NPNT TMTC1 ID4 PMEPA1 CELSR1 MGP GFRA1 NR4A2 DPYSL2
NR2F1 LIMCH1 FGFR2 AKAP12 CHD6 SHISA2 FHOD3 PLXDC2 SLC7A11 TWIST1 PIEZO2 SFRP2 FZD9 FOXC1 ALDH1A1 ENC1 BAMBI DCN FST C3 SATB2 CCL2 COL1A1 PCDH7 PAMR1
SCARA3 ID1 CACNA1A CCND1 INHBA SLC40A1 ADGRL2 ACTA2 NELL2 EPHA4 PDGFRA OGN MN1 TAGLN CDH6 EPHA3 CRIM1 DUSP12 LGALSL PRSS23 NUPR1 NEGR1 SLC1A3 FHL2 EDIL3
CTHRC1 MET CPM VLDLR HOOK1 RERG ANO1 CDH11 KITLG COL8A1 FBN1 NR2F2 DPYSL3 COL5A1 NFIB PTPRD IGFBP6 MYLK RSPO3 SMIM29 MCAM FN1 NRG1 BMPER PID1
CNTN1 COL4A1 CRLF1 KCNK1 SEMA6A GPNMB CPE IGF1 SELENOP PHLDB2 PENK PLK2 SYTL2 NRP1 PTGIS FRAS1 SLC7A2 KLHL13 COL16A1 FOXP2 CALD1 EDN1 FSTL1 MGLL KLF9
KCNK2 DDIT4L ABCA1 ADAMTS5 DDAH1 CHEK2 PRSS12 PDGFRL PLA2G4A HMCN1 COL3A1 EGLN3 PRICKLE1 TFAP2A COL5A2 COL11A1 MMP2 PHLDA1 NRN1 TNFRSF19 QPCT RGS4 COL15A1 GPC6 CCBE1
IFIT3 SVEP1 DTNA IFIT2 RND3 ABTB3 VCAM1 CRISPLD2 ITGB8 RNF150 GAS1 HAPLN1 DPP4 CAMK2N1 CAV1 CDH13 EYA4 SIX1 RARB DKK1 GAS6 KLF6 EPAS1 IGFBP2 GREM2
VIM ITGBL1 FBXO32 RORB FIBIN MRTFA SMAD6 BICC1 ARL4C G0S2 EDNRA TRHDE FOXQ1 LIFR SEL1L3 REEP1 APOE UNC5B F2R CHAC1 LPL CFH ALCAM
